GO term: mitochondrial electron transport, succinate to ubiquinone
Species: Danio rerio
Database: Gene Ontology annotations
Description: The transfer of electrons from succinate to ubiquinone that occurs during oxidative phosphorylation, mediated by the multisubunit enzyme known as complex II.
Identifier: GO:0006121
Synonyms: mitochondrial electron transport, succinate to coenzyme Q; oxidative phosphorylation, succinate to ubiquinone
Parent terms: is a aerobic electron transport chain; part of mitochondrial ATP synthesis coupled electron transport
Aspect: biological process
Evidence codes: IBA biological aspect of ancestor; IEA electronic annotation; IMP mutant phenotype

Genes annotated directly (2):
- sdhaf2 (succinate dehydrogenase complex assembly factor 2): involved in, IBA; IEA
- sdhb (succinate dehydrogenase complex, subunit B, iron sulfur (Ip)): acts upstream of or within, IMP PMID:33156815

Genes annotated directly: involved in, IBA (4):
sdhdb, sdhc, sdhda, sdha
